Organism: Homo sapiens
Source: Harmonizome dataset GO Molecular Function Annotations 2015
Set type: molecular function

Genes (68):
SMAD1, ACVR1, SMURF1, MEN1, ACVRL1, MYOCD, RNF111, COL5A2, ZEB2, FKBP1A, SMURF2, PML, RGCC, ANKRD1, SMAD3, TRIM33, PMEPA1, ACVR1B, SMAD7, PURA, COL3A1, GATA4, AXIN1, COL1A2, TGFBR1,
HMGA2, MEF2A, PRDM16, CITED1, CTNNB1, TGFBR2, SMAD4, SKIL, TGFBR3, TGFB1I1, RANBP3, SKOR1, PURB, USP15, SKI, SKOR2, TOB1, HIPK2, BMP2, USP9Y, PAX6, SMAD6, DAB2, TCF12, FOS,
TGIF1, PPM1A, SMAD2, SNW1, LDLRAD4, JUN, BMPR1B, YY1, TGFBRAP1, FOXH1, EID2, BMPR1A, USP9X, STUB1, PARP1, AXIN2, MAGI2, FLNA

Gene list: smad binding
Interacting selectively and non-covalently with a SMAD signaling protein. (Gene Ontology, GO_0046332)
Link: http://amigo.geneontology.org/amigo/term/GO:0046332
